Organism: Homo sapiens
Source: GenCC gene-disease validity submissions

Genes (1):
- BRAF (B-Raf proto-oncogene, serine/threonine kinase): definitive (autosomal dominant, Ambry Genetics); strong (autosomal dominant, Genomics England PanelApp) PMID:19206169 PMID:21396583; strong (autosomal dominant, Labcorp Genetics (formerly Invitae)) PMID:16439621 PMID:18413255; definitive (autosomal dominant, G2P) PMID:16372351 PMID:16474404; 1 more

Disease: cardiofaciocutaneous syndrome 1
Identifier: MONDO:0007265
